Transcription factor: TBX22 (T-box transcription factor 22)
Species: Homo sapiens
Database: ChEA3 tissue library, muscle
Content: genes co-expressed with the factor in samples of this tissue

Co-expressed genes (300):
ENTHD1, NXF4, SLC17A3, RP11-618I10.2, CYLC1, ZNF965P, RP11-1E11.2, AE000660.4, CLEC6A, GK2, AC152010.1, RP11-545J16.1, FRG2DP, THAP12P5, USP8P1, SPATA16, RP11-59E19.3, CTC-499B15.1, UGT2B29P, FCRL4, ZNF733P, ACTR3BP2, TENT5D, RNASE9, TAAR2,
RP6-22P16.1, RP11-626K17.5, VWA3B, OR5V1, MTND4P27, FSHB, MTCYBP20, AC092646.1, MAGEB16, CTAGE16P, OR5M7P, TSEN2P1, HTR2C, GLYATL1P1, GALNTL5, PSMC1P13, MTND5P27, TMPRSS3, GXYLT1P3, SPATA31A5, GOLGA8F, SLITRK2, AC005609.2, OR5AM1P, RP11-448K10.1,
ARHGAP42P3, LARP1BP1, GNL2P1, CFHR4, SERPINI2, ZNF355P, MARK2P11, OR8J3, ZNF804B, KRTAP24-1, MTCYBP12, G6PC2, SPATA31D5P, RP11-234B24.5, RP11-747I9.1, RP11-536C10.10, MUC7, RBPJP5, ADIPOR1P1, TMEM207, OR5M2P, HCFC2P1, OR2H1, USP17L22, MARK2P10,
RP11-51C14.1, MTCYBP15, OR5H15, LALBA, SALL1P1, RP13-395E19.4, OR6C66P, SLC39A12, RP11-64C12.3, RP11-8L8.1, TERF1P2, CTD-3233P19.8, TCP11X2, AC125634.1, DUX4L13, COL6A5, OR5D2P, OTP, GABRR3, RP11-521C20.1, LUZP4, NLRP5, MAGEB6B, FBXO47, OR4C15,
ZNF101P1, CYP7A1, KARS1P2, CHIAP2, RP1-274L7.4, OR6C70, BRS3, ARMC3, TRPC5, OR2L5, OR10T2, RP11-341D18.2, RP11-101E19.7, GOLGA8CP, GOLGA2P1, ST18, C1orf87, SLCO1B1, RP11-93O17.1, AL672296.1, SVOPL, OR4A5, RAB28P3, USH2A, THAP12P4,
TMPRSS11A, NPB, LDHBP3, SLC9B1P4, ANKRD31, RP11-1134I14.2, AC000374.1, OR9K2, OR4L1, CYP4A22, PGBD4P6, RP11-50O21.1, TOPAZ1, GABRG2, TRPC7, RP4-791C19.1, ADAM20P2, RSU1P2, TEX28, RP11-107P7.6, VN1R92P, XKR7, ADGRG4, AMER2, DUX4L17,
ANAPC1P1, RP11-191H23.1, VN2R3P, AP000641.1, GABRA1, MC2R, LRTM3, KYNUP3, TTLL9, UMODL1, FMO10P, SCML4, DYNAP, TAF1L, ADAM18, OR2W1, EXD1, SSX3, KCNH8, ZNF72BP, GUCA1C, TPM3P9, C18orf63, TMPRSS15, WDR87,
HHLA1, TBC1D29P, GRID2, DLGAP2, SLC15A5, RP11-331G2.6, NLRP9, PIWIL1, AOX3P, SCN10A, TMEM239, TMPRSS11F, SLC30A8, GNGT1, HSPA8P17, GPRC6A, HRG, USP17L9P, GABRG1, TMEM248P1, AC105342.1, ARHGAP42P1, GAD2, MARK2P15, CTD-2311M21.2,
ROCK1P1, CFAP65, RP1-172B20.6, PCSK5, DACH2, CSMD3, CFHR5, CHST9, RAD51AP2, RP11-560O20.1, GRM4, DCAF4L2, HORMAD2, MTCO2P31, RFX4, OR2AP1, PABPC1P8, CLLU1, GRIN2B, RP11-80F22.8, GAPDHP56, OR52Y1P, BNIP3P41, DSG4, RP11-790I12.3,
NLRP13, CDH9, ANKRD20A10P, GABRA6, SSX6P, ST8SIA3, HSFY1P1, ADAM2, CDH7, CUBNP1, CNGB3, DNAH7, OR5BR1P, SLC34A1, RP5-828K20.1, RGS13, ABCC13, PNPLA1, GRAMD4P3, ADAM7, TDRD15, SLC25A3P1, GS1-54N10.1, POTED, MORC1,
RP11-241F15.3, SKINT1L, PABPC1P13, OR10AE1P, REXO1L1P, GRM5, DMRT1, DCDC1, OFCC1, DCAF8L2, ABCA13, OTUD7A, SLCO1A2, RP11-557C9.1, CYSLTR1, UGT8, FOXD4L5, TBC1D8B, TMEM45A, KCNU1, NOS2P3, GOLGA6L6, HTN1, OR4F17, MORC4,
LDHAL6CP, CTAGE12P, ZNF571, RD3, OR8J1, SRRM4, ANKRD20A3P, IL19, BOD1L2, CFAP54, BLOC1S6, OR4A1P, ELAVL4, DCC, FCRL3, GXYLT1P4, C13orf42, WDR72, TLR7, MOBP, IRF5P1, MIPOL1, ATP10B, SLC12A3, ANKRD20A8P
